Mitochondrial translation release factors (TLNF-MRF)
Drosophila melanogaster, FlyBase gene groups

Identifier: FBgg0000579
Parent terms: subgroup of Mitochondrial translation factors (TLNF-M)

Members (3):
- CG30100 (uncharacterized protein)
- CG6094 (uncharacterized protein)
- mRF1 (mitochondrial translation release factor 1)
